# glycerophospholipase activity

Organism: Caenorhabditis elegans
Source: Gene Ontology annotations
Aspect: molecular function
Evidence codes: IBA biological aspect of ancestor; IEA electronic annotation

Catalysis of the hydrolysis of a glycerophospholipid.

Genes annotated directly: enables, IBA (5):
abhd-5.1 F37A4.1 lid-1 ipla-1 abhd-5.2

Genes annotated directly: enables, IEA (6):
F09B12.3, ipla-6, nte-1, nte-2, Y37D8A.2, Y54F10AM.8

Genes annotated directly: enables, IEA; IBA (10):
R07B7.9, W02B12.1, F36A2.9, R07B7.8, F13H8.11, T19D7.7, Y65B4BR.1, Y40B10A.9, F09C8.1, Y73B6BL.37

Further genes annotated to more specific terms (28):
abhd-12, ath-1, B0478.3, C03H5.4, C07E3.9, C31H1.5, C45B2.6, egl-8, F09G2.8, F35C11.5, F44B9.10, gtnt-47, H23N18.5, ipla-2, ipla-3, ipla-4, ipla-7, nape-1, nape-2, plc-1, plc-2, plc-3, plc-4, pld-1, pll-1,
W04G3.10, Y52B11A.8, Y69A2AL.2

Identifier: GO:0004620
Synonyms: glycerophospholipid hydrolase activity
Parent terms: is a phospholipase activity
Child terms with annotated genes: A2-type glycerophospholipase activity (17); C-type glycerophospholipase activity (7); D-type glycerophospholipase activity (4); A1-type glycerophospholipase activity (5)
